GO term: mast cell secretory granule organization
Species: Rattus norvegicus
Database: Gene Ontology annotations
Description: A process that is carried out at the cellular level which results in the assembly, arrangement of constituent parts, or disassembly of a secretory granule in a mast cell. A secretory granule is a small subcellular vesicle, surrounded by a membrane, that is formed from the Golgi apparatus and contains a highly concentrated protein destined for secretion.
Identifier: GO:0033364
Synonyms: mast cell secretory granule organisation
Parent terms: is a secretory granule organization
Child terms with annotated genes: protein localization to mast cell secretory granule (1)
Aspect: biological process
Evidence codes: ISO sequence orthology; ISS sequence or structural similarity

Genes annotated directly (3):
- Srgn (serglycin): involved in, ISS; ISO
- Lyst (lysosomal trafficking regulator): acts upstream of or within, ISO
- AABR07028902.1: acts upstream of or within, ISO
